TCF4 (transcription factor 4)
Homo sapiens, TFLink, small-scale evidence

Targets (27):
- ABCB1 (ATP binding cassette subfamily B member 1): inferred by curator [ReMap, TRRUST]; PMID 29126285, 29087512, 20459685
- BCL2 (BCL2 apoptosis regulator): chromatin immunoprecipitation assay, inferred by curator [GTRD, ReMap, TRRUST]; PMID 29087512, 29126285, 27924024, 23671559
- BIRC5 (baculoviral IAP repeat containing 5): inferred by curator [TRRUST]; PMID 19131553, 29087512, 19662654, 19778454
- CCND1 (cyclin D1): chromatin immunoprecipitation assay, inferred by curator [GTRD, ReMap, TRRUST]; PMID 29126285, 20459685, 27924024, 19778454, 29087512, 19662654
- CD44 (CD44 molecule (IN blood group)): chromatin immunoprecipitation assay, inferred by curator [GTRD, ReMap, TRRUST]; PMID 29126285, 29087512, 16311123, 27924024
- CLEC4C (C-type lectin domain family 4 member C): chromatin immunoprecipitation assay, inferred by curator [GTRD, TRRUST]; PMID 29087512, 27924024, 20483924
- CNTNAP2 (contactin associated protein 2): chromatin immunoprecipitation assay, inferred by curator [GTRD, TRRUST]; PMID 22777675, 29087512, 27924024
- DEFA5 (defensin alpha 5): inferred by curator [TRRUST]; PMID 19221600, 29087512
- DEFA6 (defensin alpha 6): inferred by curator [TRRUST]; PMID 19221600, 29087512
- FASLG (Fas ligand): inferred by curator [IntAct_via_DoRothEA]; PMID 22022540, 24234451
- FST (follistatin): inferred by curator [TRRUST]; PMID 24667650, 29087512
- HECA (HECA ribonucleoprotein granule regulator): chromatin immunoprecipitation assay, inferred by curator [GTRD, TRRUST]; PMID 22100912, 29087512, 27924024
- ID2 (inhibitor of DNA binding 2): chromatin immunoprecipitation assay, inferred by curator [FANTOM4_via_DoRothEA, GTRD, ReMap]; PMID 11572874, 29126285, 27924024, 20211142
- JUN (Jun proto-oncogene, AP-1 transcription factor subunit): chromatin immunoprecipitation assay, inferred by curator [ReMap, TRRUST]; PMID 29087512, 29126285, 19671687
- KLF4 (KLF transcription factor 4): chromatin immunoprecipitation assay, inferred by curator [GTRD, TRRUST]; PMID 27924024, 29087512, 18977346
- LGR5 (leucine rich repeat containing G protein-coupled receptor 5): inferred by curator [TRRUST]; PMID 29087512, 21436631
- MITF (melanocyte inducing transcription factor): inferred by curator [TRRUST]; PMID 21519923, 29087512
- MYC (MYC proto-oncogene, bHLH transcription factor): chromatin immunoprecipitation assay, inferred by curator [GTRD, ReMap, TRRUST]; PMID 19561604, 29126285, 21533051, 29087512, 27924024, 19778454 and 2 more
- NOTUM (notum, palmitoleoyl-protein carboxylesterase): chromatin immunoprecipitation assay, inferred by curator [GTRD, TRRUST]; PMID 29087512, 27924024, 18429952
- NRXN1 (neurexin 1): chromatin immunoprecipitation assay, inferred by curator [GTRD, ReMap, TRRUST]; PMID 29087512, 22777675, 29126285, 27924024
- PLD1 (phospholipase D1): chromatin immunoprecipitation assay, inferred by curator [GTRD, TRRUST]; PMID 20442281, 29087512, 27924024
- PTEN (phosphatase and tensin homolog): chromatin immunoprecipitation assay, inferred by curator [GTRD, ReMap, TRRUST]; PMID 21132538, 29087512, 29126285, 27924024
- SKP2 (S-phase kinase associated protein 2): chromatin immunoprecipitation assay, inferred by curator [GTRD, ReMap, TRRUST]; PMID 29087512, 19174556, 29126285, 27924024
- VCAN (versican): inferred by curator [TRRUST]; PMID 29087512, 19269971
- VEGFA (vascular endothelial growth factor A): chromatin immunoprecipitation assay, inferred by curator [GTRD, TRRUST]; PMID 29087512, 27924024, 15940626
- VIM (vimentin): chromatin immunoprecipitation assay, inferred by curator [GTRD, TRRUST]; PMID 29087512, 27924024, 12750294
- WNT4 (Wnt family member 4): inferred by curator [TRRUST]; PMID 29087512, 21436631
